# GOBP_GLYCEROL_3_PHOSPHATE_METABOLIC_PROCESS

Organism: Homo sapiens
Source: MSigDB 2026.2.Hs, GO biological process

glycerol-3-phosphate metabolic process

Members (10):
- GK (glycerol kinase)
- GK2 (glycerol kinase 2)
- GK5 (glycerol kinase 5)
- GPAT2 (glycerol-3-phosphate acyltransferase 2, mitochondrial)
- GPAT3 (glycerol-3-phosphate acyltransferase 3)
- GPD1 (glycerol-3-phosphate dehydrogenase 1)
- GPD1L (glycerol-3-phosphate dehydrogenase 1 like)
- GPD2 (glycerol-3-phosphate dehydrogenase 2)
- PCK2 (phosphoenolpyruvate carboxykinase 2, mitochondrial)
- SLC25A35 (solute carrier family 25 member 35)

Exact source: GO:0006072
